P2RX7
Homo sapiens, Harmonizome dataset Pathway Commons Protein-Protein Interactions

purinergic receptor P2X, ligand gated ion channel, 7. The product of this gene belongs to the family of purinoceptors for ATP. This receptor functions as a ligand-gated ion channel and is responsible for ATP-dependent lysis of macrophages through the formation of membrane pores permeable to large molecules. Activation of this nuclear receptor by ATP in the cytoplasm may be a mechanism by which cellular activity can be coupled to changes in gene expression. Multiple alternatively spliced variants have been identified, most of which fit nonsense-mediated decay (NMD) criteria. [provided by RefSeq, Jul 2010] (NCBI Entrez Gene Database, 5027)

Link: http://www.ncbi.nlm.nih.gov/gene/5027
Set type: interacting protein
Association: protein-protein associations from low-throughput or high-throughput protein-protein interaction data
Measurement: association by data aggregation

Genes (10):
- ABL1 (ABL proto-oncogene 1, non-receptor tyrosine kinase)
- ACTB (actin beta)
- CASK (calcium/calmodulin dependent serine protein kinase)
- EFNB3 (ephrin B3)
- EMP3 (epithelial membrane protein 3 (MAM blood group))
- GRB2 (growth factor receptor bound protein 2)
- NCK1 (NCK adaptor protein 1)
- PANX1 (pannexin 1)
- SVIL (supervillin)
- TM9SF1 (transmembrane 9 superfamily member 1)
